Angular cheilitis
Homo sapiens, Human Phenotype Ontology gene annotations

A type of inflammation of the lips involving one or both of the corners of the mouth.

Identifier: HP:0030318
Synonyms: Angular cheilosis; Angular stomatitis; Commissural cheilitis; Inflammation of corners of the mouth; Inflammation of oral commisures; Red and sore corners of the mouth
Parent terms: is a Cheilitis

Genes with this phenotype in their diseases (15):
- DSC3 (desmocollin 3): hereditary hypotrichosis with recurrent skin vesicles (OMIM:613102, 1/1)
- KRT17 (keratin 17): pachyonychia congenita 2 (OMIM:167210); Pachyonychia congenita (ORPHA:2309, very rare)
- SPINK5 (serine peptidase inhibitor Kazal type 5): Netherton syndrome (OMIM:256500, 1/1)
- TMPRSS6 (transmembrane serine protease 6): IRIDA syndrome (ORPHA:209981, occasional)
- CUBN (cubilin): Imerslund-Gräsbeck syndrome (ORPHA:35858, occasional)
- GJB2 (gap junction protein beta 2): KID syndrome (ORPHA:477, occasional)
- SREBF1 (sterol regulatory element binding transcription factor 1): IFAP syndrome 2 (OMIM:619016, 2/12)
- KRT6A (keratin 6A): Pachyonychia congenita (ORPHA:2309, very rare)
- MBTPS1 (membrane bound transcription factor peptidase, site 1): cataract, alopecia, oral mucosal disorder, and psoriasis-like syndrome (OMIM:621252, 2/2)
- KRT16 (keratin 16): Pachyonychia congenita (ORPHA:2309, very rare)
- KRT6B (keratin 6B): pachyonychia congenita 2 (OMIM:167210); Pachyonychia congenita (ORPHA:2309, very rare)
- CAST (calpastatin): peeling skin-leukonuchia-acral punctate keratoses-cheilitis-knuckle pads syndrome (OMIM:616295, 3/4)
- ICOSLG (inducible T cell costimulator ligand): immunodeficiency 119 (OMIM:620825, 1/1)
- AMN (amnion associated transmembrane protein): Imerslund-Gräsbeck syndrome (ORPHA:35858, occasional)
- GJB6 (gap junction protein beta 6): KID syndrome (ORPHA:477, occasional)
